Organism: Saccharomyces cerevisiae S288C
Source: Gene Ontology annotations
Aspect: biological process
Evidence codes: IDA direct assay; IGI genetic interaction; IMP mutant phenotype; IPI physical interaction

Genes annotated directly (3):
- GSR1 (Gsr1p): acts upstream of or within, IGI with RHO1 PMID:38452761; IPI with GSC2, FKS1, RHO1 PMID:38452761
- LRG1 (GTPase-activating protein LRG1): involved in, IGI with GSC2 PMID:11447600; IGI with FKS1 PMID:11447600; IGI with RHO1 PMID:11447600
- RHO1 (Rho family GTPase RHO1): involved in, IDA PMID:36949198; IMP PMID:8602514; IDA (has input FKS1) PMID:8602515; IMP PMID:8602515; 2 more

GO term: regulation of cell wall (1->3)-beta-D-glucan biosynthetic process
Any process that modulates the rate, frequency, or extent of the chemical reactions and pathways resulting in the formation of (1->3)-beta-D-glucans, compounds composed of glucose residues linked by (1->3)-beta-D-glucosidic bonds, found in the walls of cells.
Identifier: GO:0090334
Parent terms: is a regulation of cell wall macromolecule metabolic process; is a regulation of (1->3)-beta-D-glucan biosynthetic process; is a regulation of cell wall organization or biogenesis
Regulates: regulates cell wall (1->3)-beta-D-glucan biosynthetic process
